Compound: PD020539
Species: Homo sapiens
Database: Probes & Drugs

Targets (8):
- CYP1A2 (cytochrome P450 family 1 subfamily A member 2): biochemical pActivity 5.2
- CYP2C19 (cytochrome P450 family 2 subfamily C member 19): biochemical pActivity 4.6
- CYP2C9 (cytochrome P450 family 2 subfamily C member 9): biochemical pActivity 4.9
- CYP2D6 (cytochrome P450 family 2 subfamily D member 6 (gene/pseudogene)): biochemical pActivity 4.7
- CYP4F2 (cytochrome P450 family 4 subfamily F member 2): inhibitor; biochemical pActivity 5.92
- HSD17B10 (hydroxysteroid 17-beta dehydrogenase 10): biochemical pActivity 4.8
- LEF: biochemical pActivity 4.5
- MAPT (microtubule associated protein tau): biochemical pActivity 4.85
